positive regulation of cellular biosynthetic process (GO:0031328)
Drosophila melanogaster, FlyEnrichr library GO Biological Process 2018

Set type: genes annotated to a Gene Ontology biological process

Genes (32):
vvl Spt-I vas orb Cdc7 osk Rack1 CG1764 Fmr1 PQBP1 mxt Hrb98DE RecQ4 Tehao cad CG4612 orb2 tyf Dp1 Upf3 Pi3K92E Dd chif eIF4E3 Rel
pAbp Rheb pum hoip Ntf-2 Hrb27C Cnep1r2
